Organism: Homo sapiens
Source: DSigDB
Evidence: approved drug, PubChem bioassay activity

Targets (3):
- CHRM1 (cholinergic receptor muscarinic 1): Ki 0.00016 uM; Kd 0.000316 uM
- CHRM2 (cholinergic receptor muscarinic 2): Kd 3.16e-05 uM; Ki 0.00015 uM
- CHRM3 (cholinergic receptor muscarinic 3): Kd 3.16e-05 uM; Ki 6e-05 uM; Kd 0.000316 uM; IC50 10.0 uM

Compound: Umeclidinium bromide
